PMC8479169-DataSheet 1.docx-1-Table S2 DDR-related Genes And Functional Pathways Enrolled 3 DDR1
Homo sapiens, Enrichr library Rummagene kinases

Study: PMC8479169
Set type: gene sets mined from supplementary tables of open-access papers
Resource: https://rummagene.com/

Genes (13):
BLM, BRIP1, FANCA, FANCB, FANCC, FANCD2, FANCE, FANCF, FANCG, FANCI, FANCL, FANCM, USP1
